PRDM8
Homo sapiens, Enrichr library Enrichr Submissions TF-Gene Coocurrence

Set type: genes that most often occur with a transcription factor in gene lists submitted by users
Resource: http://amp.pharm.mssm.edu/Enrichr

Genes (299):
ABCA1, ADAM19, ADAMTS1, ADM, AFF3, AHNAK, AKAP12, ALCAM, ANGPT1, ANK1, ANTXR2, ANXA1, ARL4C, ATF3, AURKB, AUTS2, BACH2, BASP1, BCL11A, BCL11B, BCL2, BDNF, BHLHE22, BHLHE40, BMP6,
BTG2, CACNA1A, CADM1, CADPS2, CAMK2N1, CAV1, CAVIN2, CCL2, CCN1, CCN2, CCN3, CCND2, CD44, CDC42EP3, CDH2, CDKN1A, CELSR1, CHD6, CHL1, CHST15, CLMP, CLSTN2, COL1A1, COL5A1, CPA4,
CPAMD8, CREB5, CRIM1, CRISPLD2, CSF1, CSRNP1, CSTB, CXCL10, CXCL12, CXCL8, CXCR4, CYP1B1, CYP26B1, CYRIA, DACH1, DDIT4, DDR2, DLC1, DLX1, DPYSL2, DPYSL3, DUSP1, DUSP4, DUSP5, DUSP6,
EBF1, EBF3, EDN1, EGR1, EGR2, EGR3, EMP1, ENC1, ENPP2, EPAS1, EPHA4, ETS1, ETV5, F2R, F3, FANCA, FAT4, FGFR1, FHL2, FLRT2, FN1, FOS, FOSB, FOSL2, FST,
FZD2, FZD9, GAP43, GASK1B, GATA3, GBP2, GBP4, GEM, GFRA2, GNG11, GNG2, HBEGF, HECA, HEY1, HHAT, HMGA2, HOOK1, HOOK2, HOPX, ID2, ID3, IER3, IFI44, IFIT3, IGFBP2,
IGFBP3, IGFBP4, IGFBP5, IGFBP6, IL1B, IL1R1, IL7R, INHBA, IRS2, IRX3, ITGA4, ITPR1, JUN, JUNB, KCNMA1, KCNQ5, KCTD12, KIT, KLF2, KLF4, KLF6, L1CAM, LEF1, LGALS12, LGALSL,
LHX2, LMO7, LOXL2, LPAR1, LRIG1, LTBP1, LTBP2, MAFB, MECOM, MEF2C, MEIS1, MEIS2, MICAL2, MLF2, MME, MN1, MRTFA, MYC, NAV2, NCALD, NCKAP5, NCOA3, NDRG1, NEDD4L, NEGR1,
NEUROD1, NFIA, NFIB, NFIL3, NFIX, NIBAN1, NOG, NPPC, NPR3, NPTX1, NPTX2, NR2F1, NR2F2, NR4A1, NR4A2, NR4A3, NRCAM, NREP, NRG1, NRIP3, NRN1, NRP1, NRP2, NT5E, NTM,
NUAK1, OLFM1, ONECUT2, OSER1, PCDH7, PCDHB16, PCDHGA5, PDE4B, PDE4D, PDGFRA, PDZD2, PENK, PGF, PHLDA1, PID1, PKN1, PLAGL1, PLAU, PLAUR, PLCB1, PLPP3, PLXNA2, PLXNA4, PLXNC1, PLXND1,
PMEPA1, PRDM1, PRG2, PRKCE, PRNP, PRSS12, PTGER4, PTGS2, PTP4A3, PTPRE, PTX3, PXDN, RGS16, RGS2, RHOU, RORA, RUNX2, S1PR1, SATB1, SATB2, SDK1, SEMA3A, SEMA3C, SEMA7A, SERPINB8,
SERPINE1, SERPINE2, SGK1, SHANK2, SIPA1L2, SLC1A3, SLC2A3, SLC7A11, SLIT2, SMAD3, SMIM29, SNCA, SOCS2, SOCS3, SORL1, SOX11, SOX4, SOX9, SPOCK1, SPP1, SPRY1, ST8SIA4, STMN2, SYTL2, TCF4,
TENM2, TENM4, TGFB2, TGFBI, TGFBR3, THBD, THBS1, TINAGL1, TMEM158, TNC, TNFAIP3, TNS1, TOX, TRIB2, TSHZ3, TSPAN2, TXNIP, VCAN, VEGFA, VIM, ZBTB16, ZEB2, ZFHX4, ZFPM2
